Gene class: Elevated expression in Rhabdoid (cell line group)
Species: Homo sapiens
Database: Human Protein Atlas

Genes (523):
- ABCA10: (cancer enhanced, 1.4 nTPM)
- ABCA8: (cancer enriched, 16.0 nTPM)
- ABCC2: (cancer enhanced, 79.2 nTPM)
- ABRA: (cancer enriched, 26.3 nTPM)
- ACADL: (cancer enhanced, 2.4 nTPM)
- ACTG2: (cancer enhanced, 87.8 nTPM)
- ACTN3: (cancer enriched, 5.5 nTPM)
- ADA2: (group enriched, 7.1 nTPM)
- ADAM11: (cancer enhanced, 6.6 nTPM)
- ADAMTS20: (cancer enhanced, 9.4 nTPM)
- ADAMTS3 (ADAM metallopeptidase with thrombospondin type 1 motif 3): (cancer enhanced, 20.4 nTPM)
- ADCY8: (cancer enhanced, 1.1 nTPM)
- ADCYAP1: (cancer enhanced, 20.7 nTPM)
- AGMO: (cancer enhanced, 11.2 nTPM)
- AGTR1: (cancer enhanced, 6.8 nTPM)
- AKAP6 (A-kinase anchoring protein 6): (cancer enhanced, 12.8 nTPM)
- AKR1E2: (cancer enhanced, 17.6 nTPM)
- ALDH1A1: (cancer enhanced, 959.5 nTPM)
- ALDH7A1: (cancer enhanced, 301.3 nTPM)
- ALDH8A1: (cancer enriched, 15.0 nTPM)
- AMBN: (group enriched, 7.4 nTPM)
- ANGPT1 (angiopoietin 1): (cancer enhanced, 45.3 nTPM)
- ANGPTL1: (cancer enhanced, 3.1 nTPM)
- ANK2 (ankyrin 2): (cancer enhanced, 31.6 nTPM)
- ANKFN1: (cancer enhanced, 2.4 nTPM)
- ANO3: (cancer enriched, 8.3 nTPM)
- APC2: (group enriched, 10.6 nTPM)
- APLNR: (cancer enriched, 24.1 nTPM)
- APLP1: (cancer enhanced, 146.5 nTPM)
- APOE: (cancer enhanced, 348.5 nTPM)
- AQP4: (group enriched, 1.7 nTPM)
- ARHGAP28: (cancer enhanced, 32.3 nTPM)
- ARMC9: (cancer enhanced, 67.8 nTPM)
- ARSI: (cancer enhanced, 33.8 nTPM)
- ART4 (ADP-ribosyltransferase 4 (inactive) (Dombrock blood group)): (cancer enriched, 11.7 nTPM)
- ASCL5: (cancer enhanced, 2.2 nTPM)
- ASIC4: (group enriched, 1.4 nTPM)
- BCO2 (beta-carotene oxygenase 2): (cancer enhanced, 3.8 nTPM)
- BEAN1: (cancer enhanced, 4.8 nTPM)
- BEND2: (cancer enriched, 1.0 nTPM)
- BMERB1 (bMERB domain containing 1): (cancer enhanced, 69.1 nTPM)
- BMP10: (group enriched, 2.9 nTPM)
- BMP5: (cancer enhanced, 15.3 nTPM)
- BMP6: (cancer enhanced, 30.5 nTPM)
- BRINP3: (cancer enhanced, 20.8 nTPM)
- C11orf86: (group enriched, 12.4 nTPM)
- C11orf87: (cancer enriched, 14.5 nTPM)
- C1orf54: (cancer enhanced, 36.3 nTPM)
- C1QL4: (cancer enhanced, 19.0 nTPM)
- CA11: (cancer enriched, 124.4 nTPM)
- CA14: (group enriched, 29.1 nTPM)
- CABP1: (cancer enriched, 61.9 nTPM)
- CACNA1A: (cancer enhanced, 8.2 nTPM)
- CACNA1I: (cancer enhanced, 1.3 nTPM)
- CACNG7: (group enriched, 31.4 nTPM)
- CACNG8: (cancer enhanced, 12.8 nTPM)
- CADM2 (cell adhesion molecule 2): (cancer enhanced, 11.1 nTPM)
- CALCRL: (cancer enhanced, 12.7 nTPM)
- CALY: (cancer enhanced, 2.4 nTPM)
- CAPN11 (calpain 11): (group enriched, 4.0 nTPM)
- CARD16: (cancer enhanced, 70.6 nTPM)
- CATSPERQ: (cancer enriched, 3.0 nTPM)
- CBLN2: (cancer enhanced, 36.9 nTPM)
- CBLN3: (cancer enhanced, 11.5 nTPM)
- CCDC102B (coiled-coil domain containing 102B): (cancer enhanced, 12.8 nTPM)
- CCDC184: (group enriched, 8.0 nTPM)
- CCDC8: (cancer enhanced, 43.0 nTPM)
- CCDC89: (cancer enhanced, 3.0 nTPM)
- CCKBR: (group enriched, 2.5 nTPM)
- CCNA1: (cancer enhanced, 66.7 nTPM)
- CD177: (cancer enriched, 55.5 nTPM)
- CD34: (group enriched, 115.9 nTPM)
- CDH5: (cancer enhanced, 12.8 nTPM)
- CDH8: (cancer enhanced, 14.1 nTPM)
- CEND1: (cancer enhanced, 27.0 nTPM)
- CHD5: (cancer enhanced, 5.9 nTPM)
- CHD9NB: (cancer enhanced, 9.9 nTPM)
- CHL1: (group enriched, 38.6 nTPM)
- CHODL: (cancer enhanced, 4.8 nTPM)
- CHRNA9: (cancer enriched, 16.0 nTPM)
- CHRNB3: (cancer enriched, 2.2 nTPM)
- CLEC12B: (cancer enhanced, 2.8 nTPM)
- CLEC1B: (group enriched, 4.0 nTPM)
- CNIH3: (cancer enhanced, 18.5 nTPM)
- CNTN4: (cancer enhanced, 5.2 nTPM)
- CNTNAP4: (cancer enhanced, 2.7 nTPM)
- COL11A1: (cancer enhanced, 252.9 nTPM)
- COL16A1 (collagen type XVI alpha 1 chain): (cancer enhanced, 57.6 nTPM)
- COL21A1 (collagen type XXI alpha 1 chain): (cancer enhanced, 8.7 nTPM)
- COL26A1: (cancer enhanced, 54.3 nTPM)
- COL3A1 (collagen type III alpha 1 chain): (cancer enhanced, 1300.8 nTPM)
- COL5A2: (cancer enhanced, 482.1 nTPM)
- COL9A1: (group enriched, 2.8 nTPM)
- COLEC12: (cancer enhanced, 14.8 nTPM)
- COLGALT2: (cancer enhanced, 18.5 nTPM)
- COMP: (group enriched, 5.1 nTPM)
- CP: (cancer enhanced, 37.2 nTPM)
- CPB1: (cancer enriched, 14.4 nTPM)
- CPSF4L: (cancer enriched, 5.1 nTPM)
- CPT1C: (cancer enhanced, 50.9 nTPM)
- CRH (corticotropin releasing hormone): (cancer enriched, 960.6 nTPM)
- CRISPLD1: (cancer enhanced, 64.3 nTPM)
- CRYM: (cancer enhanced, 40.6 nTPM)
- CTXND1: (group enriched, 6.1 nTPM)
- CUBN: (cancer enriched, 17.7 nTPM)
- CXCL9: (cancer enriched, 1.8 nTPM)
- CYP26A1: (cancer enhanced, 10.7 nTPM)
- CYP26B1: (cancer enhanced, 38.6 nTPM)
- DBX1: (group enriched, 11.0 nTPM)
- DCAF8L2: (cancer enhanced, 2.0 nTPM)
- DCLK1: (cancer enriched, 104.6 nTPM)
- DCN: (cancer enriched, 724.2 nTPM)
- DDO: (cancer enhanced, 5.8 nTPM)
- DGKB: (group enriched, 4.8 nTPM)
- DIRAS2: (cancer enhanced, 8.5 nTPM)
- DIRAS3: (group enriched, 28.0 nTPM)
- DKK2: (group enriched, 47.7 nTPM)
- DLK1: (group enriched, 329.1 nTPM)
- DMP1 (dentin matrix acidic phosphoprotein 1): (cancer enriched, 15.9 nTPM)
- DNAJC5B: (cancer enhanced, 5.2 nTPM)
- DNASE1L3: (cancer enhanced, 4.8 nTPM)
- DNM3: (cancer enhanced, 15.4 nTPM)
- DPP10: (group enriched, 10.6 nTPM)
- DPPA2 (developmental pluripotency associated 2): (group enriched, 2.7 nTPM)
- DPYS: (cancer enhanced, 1.2 nTPM)
- DSPP: (cancer enriched, 11.5 nTPM)
- DZANK1: (cancer enhanced, 19.9 nTPM)
- EDN3: (cancer enhanced, 19.1 nTPM)
- EGFL6: (cancer enriched, 24.7 nTPM)
- ELFN1: (cancer enhanced, 10.4 nTPM)
- ELMOD1 (ELMO domain containing 1): (cancer enriched, 26.2 nTPM)
- ELOVL4: (cancer enhanced, 18.8 nTPM)
- EML4: (cancer enhanced, 174.7 nTPM)
- EMP1: (cancer enhanced, 589.7 nTPM)
- ENAM (enamelin): (cancer enhanced, 1.1 nTPM)
- ENKUR: (cancer enhanced, 2.4 nTPM)
- ENSG00000248235: (cancer enhanced, 3.3 nTPM)
- ENSG00000267561: (group enriched, 7.7 nTPM)
- ENSG00000273049: (cancer enhanced, 2.0 nTPM)
- ENSG00000275163: (cancer enhanced, 3.0 nTPM)
- ENSG00000282278: (cancer enhanced, 4.9 nTPM)
- ENSG00000285655: (cancer enriched, 2.3 nTPM)
- ENSG00000286022: (cancer enhanced, 1.7 nTPM)
- EOMES: (group enriched, 8.5 nTPM)
- EPHA5: (cancer enhanced, 10.7 nTPM)
- EPHA6: (cancer enhanced, 7.2 nTPM)
- EPHA7: (cancer enhanced, 33.5 nTPM)
- EPYC: (group enriched, 25.9 nTPM)
- ERBB4: (cancer enhanced, 4.0 nTPM)
- ERC2: (cancer enhanced, 1.6 nTPM)
- ERICH3: (cancer enriched, 4.0 nTPM)
- EXTL1: (group enriched, 8.6 nTPM)
- EYS: (cancer enhanced, 2.4 nTPM)
- F2RL2: (cancer enhanced, 36.3 nTPM)
- FABP4: (group enriched, 56.8 nTPM)
- FAM110B: (cancer enhanced, 12.7 nTPM)
- FAM13C: (cancer enhanced, 12.2 nTPM)
- FAM43B: (cancer enhanced, 3.5 nTPM)
- FAM9C: (cancer enhanced, 142.1 nTPM)
- FDCSP: (cancer enhanced, 24.2 nTPM)
- FGF20: (cancer enhanced, 5.0 nTPM)
- FGF21: (cancer enhanced, 1.8 nTPM)
- FGF9: (cancer enhanced, 4.0 nTPM)
- FGFBP2: (group enriched, 72.7 nTPM)
- FGFBP3: (cancer enriched, 67.1 nTPM)
- FGFR1: (cancer enhanced, 200.8 nTPM)
- FIBIN: (cancer enriched, 103.1 nTPM)
- FILIP1L: (cancer enhanced, 38.7 nTPM)
- FMO1: (cancer enhanced, 1.4 nTPM)
- FNDC1: (cancer enhanced, 18.7 nTPM)
- FOLH1: (group enriched, 177.2 nTPM)
- FREM1: (cancer enhanced, 5.9 nTPM)
- FRMPD4: (cancer enhanced, 1.6 nTPM)
- FSTL5: (cancer enhanced, 14.7 nTPM)
- GABRA2: (cancer enhanced, 7.6 nTPM)
- GABRA5: (cancer enriched, 22.0 nTPM)
- GABRD: (cancer enhanced, 2.1 nTPM)
- GASK1B: (cancer enhanced, 61.7 nTPM)
- GATM: (cancer enriched, 180.4 nTPM)
- GCG: (cancer enhanced, 411.9 nTPM)
- GCNT4: (cancer enhanced, 8.7 nTPM)
- GFY: (cancer enriched, 13.5 nTPM)
- GJA1: (cancer enhanced, 382.5 nTPM)
- GLI1: (group enriched, 22.1 nTPM)
- GLP2R: (cancer enhanced, 8.6 nTPM)
- GNA14: (group enriched, 4.5 nTPM)
- GPBAR1: (group enriched, 5.9 nTPM)
- GPC3: (group enriched, 143.8 nTPM)
- GPHA2: (cancer enhanced, 1.1 nTPM)
- GPM6B: (group enriched, 47.5 nTPM)
- GPR12 (G protein-coupled receptor 12): (cancer enhanced, 2.4 nTPM)
- GPR162: (cancer enhanced, 18.0 nTPM)
- GPR4: (group enriched, 3.3 nTPM)
- GRIA2: (cancer enhanced, 11.3 nTPM)
- GRIA4 (glutamate ionotropic receptor AMPA type subunit 4): (group enriched, 9.5 nTPM)
- GRIP2: (cancer enhanced, 5.0 nTPM)
- GRPR: (cancer enhanced, 7.9 nTPM)
- GSG1: (cancer enriched, 117.1 nTPM)
- GUCY2F: (cancer enhanced, 1.0 nTPM)
- HAPLN2: (cancer enriched, 2.8 nTPM)
- HBQ1: (cancer enhanced, 14.3 nTPM)
- HCN1: (cancer enhanced, 1.4 nTPM)
- HDC: (group enriched, 14.0 nTPM)
- HES7 (hes family bHLH transcription factor 7): (cancer enhanced, 23.2 nTPM)
- HGF (hepatocyte growth factor): (cancer enhanced, 247.7 nTPM)
- HHIP: (cancer enriched, 115.1 nTPM)
- HHLA2: (cancer enhanced, 15.4 nTPM)
- HIC1: (cancer enhanced, 14.2 nTPM)
- HMGCLL1: (cancer enhanced, 1.8 nTPM)
- HOXC6: (cancer enhanced, 41.4 nTPM)
- HOXC8: (cancer enhanced, 25.7 nTPM)
- HOXC9: (cancer enhanced, 26.6 nTPM)
- HPD: (group enriched, 39.7 nTPM)
- HRC: (group enriched, 2.9 nTPM)
- HSD17B14: (cancer enhanced, 45.6 nTPM)
- HSPB2: (cancer enhanced, 11.4 nTPM)
- HSPB6 (heat shock protein family B (small) member 6): (cancer enhanced, 63.8 nTPM)
- HTR1A: (cancer enriched, 8.0 nTPM)
- HTR2B: (group enriched, 18.6 nTPM)
- HTR4: (cancer enriched, 2.1 nTPM)
- HTR6: (cancer enhanced, 3.2 nTPM)
- ICAM5: (cancer enhanced, 24.0 nTPM)
- IGFL2: (cancer enriched, 102.4 nTPM)
- IGFL3: (cancer enriched, 213.3 nTPM)
- IGFN1: (cancer enhanced, 98.7 nTPM)
- IGHV7-81 (immunoglobulin heavy variable 7-81 (non-functional)): (cancer enhanced, 3.8 nTPM)
- IGSF10: (cancer enhanced, 9.2 nTPM)
- IGSF22: (cancer enriched, 1.3 nTPM)
- IL33: (group enriched, 15.7 nTPM)
- IRS4: (cancer enriched, 52.0 nTPM)
- ISYNA1: (cancer enhanced, 252.6 nTPM)
- ITGA10: (group enriched, 20.0 nTPM)
- ITGA8: (cancer enhanced, 5.7 nTPM)
- ITIH5: (group enriched, 78.8 nTPM)
- IZUMO4: (group enriched, 2.9 nTPM)
- JAM2: (cancer enhanced, 8.5 nTPM)
- KANK3: (cancer enhanced, 5.3 nTPM)
- KANK4: (cancer enhanced, 18.8 nTPM)
- KAZALD1: (cancer enhanced, 28.7 nTPM)
- KCNB1: (cancer enhanced, 4.0 nTPM)
- KCNE1: (cancer enhanced, 4.6 nTPM)
- KCNG3: (cancer enriched, 7.1 nTPM)
- KCNH3: (cancer enhanced, 5.5 nTPM)
- KCNJ2: (cancer enhanced, 11.3 nTPM)
- KCNJ4 (potassium inwardly rectifying channel subfamily J member 4): (cancer enhanced, 3.3 nTPM)
- KCNMB4: (cancer enhanced, 14.0 nTPM)
- KDR: (cancer enriched, 54.8 nTPM)
- KERA: (cancer enhanced, 3.8 nTPM)
- KLF14: (cancer enhanced, 1.0 nTPM)
- KLHDC8A: (cancer enhanced, 25.5 nTPM)
- KREMEN2: (cancer enhanced, 38.8 nTPM)
- KRT10: (cancer enhanced, 214.5 nTPM)
- KRT222 (keratin 222): (cancer enhanced, 2.3 nTPM)
- KRT24: (cancer enriched, 170.8 nTPM)
- KRT25: (cancer enriched, 61.0 nTPM)
- KRT27: (cancer enriched, 29.8 nTPM)
- KRT28: (cancer enriched, 81.4 nTPM)
- L3MBTL4: (cancer enhanced, 7.0 nTPM)
- LAIR2 (leukocyte associated immunoglobulin like receptor 2): (cancer enhanced, 1.4 nTPM)
- LALBA (lactalbumin alpha): (group enriched, 6.8 nTPM)
- LAMC3 (laminin subunit gamma 3): (cancer enhanced, 9.2 nTPM)
- LGALS12: (group enriched, 7.6 nTPM)
- LGI1: (cancer enhanced, 6.2 nTPM)
- LHX2: (cancer enhanced, 20.9 nTPM)
- LHX9: (cancer enhanced, 18.5 nTPM)
- LMNTD2: (cancer enhanced, 8.6 nTPM)
- LMX1B (LIM homeobox transcription factor 1 beta): (cancer enhanced, 7.4 nTPM)
- LOXL3: (cancer enhanced, 94.7 nTPM)
- LRP1B: (cancer enhanced, 3.3 nTPM)
- LRRC4B: (group enriched, 21.3 nTPM)
- LRRC53: (cancer enhanced, 1.2 nTPM)
- LRRTM1: (group enriched, 7.3 nTPM)
- LUM: (cancer enhanced, 228.0 nTPM)
- M1AP: (cancer enhanced, 6.2 nTPM)
- MAMSTR (MEF2 activating motif and SAP domain containing transcriptional regulator): (group enriched, 29.5 nTPM)
- MAP3K12: (cancer enhanced, 33.5 nTPM)
- MAPK4: (cancer enhanced, 9.6 nTPM)
- MARCHF10: (cancer enhanced, 4.0 nTPM)
- MASP1: (cancer enhanced, 14.6 nTPM)
- MBD3L2: (cancer enhanced, 1.2 nTPM)
- MCHR1: (cancer enriched, 27.6 nTPM)
- MEIOB: (cancer enhanced, 21.3 nTPM)
- MEOX1: (group enriched, 19.9 nTPM)
- MEOX2: (cancer enriched, 83.0 nTPM)
- MEST (mesoderm specific transcript): (cancer enhanced, 745.8 nTPM)
- MGARP (mitochondria localized glutamic acid rich protein): (cancer enriched, 47.0 nTPM)
- MGP: (group enriched, 1570.8 nTPM)
- MICU3: (cancer enhanced, 10.7 nTPM)
- MMP10: (group enriched, 128.8 nTPM)
- MMRN1: (cancer enhanced, 13.3 nTPM)
- MPPED2: (cancer enhanced, 8.1 nTPM)
- MRC1: (cancer enriched, 8.4 nTPM)
- MRGPRX1: (cancer enriched, 39.4 nTPM)
- MSRB3: (cancer enhanced, 95.9 nTPM)
- MTNR1B: (cancer enhanced, 3.8 nTPM)
- MTUS2: (cancer enhanced, 2.5 nTPM)
- MYH11: (cancer enhanced, 1.7 nTPM)
- MYH15: (cancer enhanced, 9.4 nTPM)
- MYH2: (cancer enhanced, 2.2 nTPM)
- MYH8: (cancer enriched, 10.1 nTPM)
- MYL10: (cancer enriched, 10.3 nTPM)
- MYL2: (cancer enriched, 59.2 nTPM)
- MYMX: (cancer enhanced, 5.8 nTPM)
- MYOC: (cancer enriched, 209.3 nTPM)
- MYOM3 (myomesin 3): (group enriched, 9.5 nTPM)
- MYRFL: (cancer enhanced, 3.6 nTPM)
- NAV3: (cancer enhanced, 22.2 nTPM)
- NCALD (neurocalcin delta): (cancer enhanced, 35.5 nTPM)
- NCAM2: (group enriched, 16.5 nTPM)
- NDRG4: (group enriched, 37.5 nTPM)
- NEBL: (cancer enhanced, 10.1 nTPM)
- NEFL: (cancer enhanced, 73.2 nTPM)
- NEFM: (cancer enhanced, 129.8 nTPM)
- NELL1: (cancer enhanced, 8.7 nTPM)
- NFATC4: (cancer enhanced, 23.4 nTPM)
- NID1: (cancer enhanced, 108.0 nTPM)
- NLGN3: (cancer enhanced, 5.5 nTPM)
- NOG: (cancer enhanced, 27.0 nTPM)
- NOX3: (cancer enriched, 9.4 nTPM)
- NPFF: (cancer enriched, 4.3 nTPM)
- NPFFR2: (cancer enhanced, 14.7 nTPM)
- NPR1: (cancer enhanced, 6.5 nTPM)
- NPTX1: (cancer enhanced, 32.8 nTPM)
- NPTX2: (cancer enhanced, 82.5 nTPM)
- NR2F1: (cancer enhanced, 121.0 nTPM)
- NTN1: (cancer enhanced, 22.3 nTPM)
- NXPH2: (cancer enhanced, 6.5 nTPM)
- NXPH3: (cancer enhanced, 2.5 nTPM)
- NYAP1: (cancer enhanced, 8.3 nTPM)
- OGN: (cancer enriched, 22.0 nTPM)
- OLFM3: (cancer enriched, 36.2 nTPM)
- OLFML1: (cancer enhanced, 18.4 nTPM)
- OLFML2B (olfactomedin like 2B): (cancer enhanced, 80.6 nTPM)
- OR3A2: (cancer enhanced, 2.1 nTPM)
- OSTN: (cancer enriched, 37.1 nTPM)
- OTP: (group enriched, 6.1 nTPM)
- OXGR1: (cancer enhanced, 5.3 nTPM)
- P2RY14: (cancer enhanced, 2.0 nTPM)
- PABPC4L: (cancer enhanced, 7.6 nTPM)
- PALM3 (paralemmin 3): (cancer enhanced, 19.8 nTPM)
- PAPPA: (cancer enhanced, 33.8 nTPM)
- PAX2: (group enriched, 10.8 nTPM)
- PCDH10: (cancer enhanced, 44.4 nTPM)
- PCDH11Y: (cancer enhanced, 1.8 nTPM)
- PCDH15: (cancer enhanced, 6.3 nTPM)
- PCDH9 (protocadherin 9): (cancer enhanced, 32.6 nTPM)
- PCDHAC1: (cancer enhanced, 3.4 nTPM)
- PCDHGB7: (cancer enhanced, 16.1 nTPM)
- PDE11A: (group enriched, 7.5 nTPM)
- PDE4B (phosphodiesterase 4B): (cancer enhanced, 47.5 nTPM)
- PDE4C: (cancer enhanced, 2.4 nTPM)
- PDGFRA: (cancer enhanced, 78.7 nTPM)
- PDGFRL: (cancer enhanced, 26.7 nTPM)
- PEG3 (paternally expressed 3): (cancer enhanced, 163.0 nTPM)
- PENK: (cancer enriched, 795.3 nTPM)
- PI15: (group enriched, 99.9 nTPM)
- PIK3C2G: (cancer enhanced, 6.2 nTPM)
- PKDCC: (cancer enhanced, 59.6 nTPM)
- PLAGL1: (cancer enhanced, 70.2 nTPM)
- PLCD4 (phospholipase C delta 4): (cancer enhanced, 5.0 nTPM)
- PLCL1: (cancer enhanced, 2.3 nTPM)
- PLPP7: (cancer enhanced, 5.8 nTPM)
- PLTP: (cancer enhanced, 187.5 nTPM)
- PLXDC1: (cancer enriched, 13.9 nTPM)
- PMP2: (cancer enhanced, 5.9 nTPM)
- PMP22: (group enriched, 121.6 nTPM)
- PNOC: (cancer enriched, 338.9 nTPM)
- PODNL1: (cancer enhanced, 8.0 nTPM)
- POSTN (periostin): (group enriched, 411.9 nTPM)
- PPP1R14A: (cancer enhanced, 99.5 nTPM)
- PRG4: (cancer enriched, 33.0 nTPM)
- PRKG1: (cancer enhanced, 9.7 nTPM)
- PRKN: (cancer enriched, 14.3 nTPM)
- PRND: (cancer enriched, 4.9 nTPM)
- PROK1 (prokineticin 1): (cancer enhanced, 1.2 nTPM)
- PRPH: (group enriched, 80.6 nTPM)
- PRPH2 (peripherin 2): (cancer enhanced, 2.5 nTPM)
- PRRX1: (cancer enhanced, 68.7 nTPM)
- PRSS51 (serine protease 51): (cancer enhanced, 4.6 nTPM)
- PRY: (cancer enhanced, 2.0 nTPM)
- PSG11: (cancer enhanced, 2.7 nTPM)
- PSG3: (cancer enhanced, 2.9 nTPM)
- PSG7: (cancer enriched, 6.5 nTPM)
- PSG8: (cancer enhanced, 1.7 nTPM)
- PSG9: (group enriched, 26.1 nTPM)
- PTCHD1: (cancer enhanced, 1.4 nTPM)
- PTF1A (pancreas associated transcription factor 1a): (cancer enhanced, 2.2 nTPM)
- PTH2: (cancer enhanced, 1.0 nTPM)
- PTPN5: (group enriched, 9.5 nTPM)
- PTPRD: (cancer enhanced, 21.5 nTPM)
- PYGM: (cancer enriched, 24.5 nTPM)
- RAI2 (retinoic acid induced 2): (cancer enhanced, 21.1 nTPM)
- RANBP3L: (cancer enhanced, 1.6 nTPM)
- RASL11A: (cancer enhanced, 11.7 nTPM)
- RCVRN: (cancer enhanced, 1.3 nTPM)
- REG1A: (group enriched, 138.8 nTPM)
- RERG: (cancer enhanced, 31.9 nTPM)
- RERGL: (cancer enhanced, 4.0 nTPM)
- RFPL4B: (group enriched, 20.8 nTPM)
- RGMA: (cancer enhanced, 12.3 nTPM)
- RGS7BP: (cancer enhanced, 2.0 nTPM)
- RIMS2 (regulating synaptic membrane exocytosis 2): (cancer enhanced, 17.3 nTPM)
- RIPOR3: (cancer enhanced, 8.3 nTPM)
- RPE65: (cancer enhanced, 4.8 nTPM)
- RSPO2: (cancer enriched, 6.4 nTPM)
- RSPO3: (cancer enhanced, 20.2 nTPM)
- RTL9 (retrotransposon Gag like 9): (cancer enriched, 18.5 nTPM)
- RTP1: (group enriched, 1.3 nTPM)
- S100A1: (cancer enhanced, 334.3 nTPM)
- S100A4 (S100 calcium binding protein A4): (cancer enhanced, 2211.4 nTPM)
- SCARA5: (group enriched, 12.3 nTPM)
- SCG2 (secretogranin II): (cancer enhanced, 457.9 nTPM)
- SCN2A: (cancer enhanced, 5.8 nTPM)
- SCN7A (sodium voltage-gated channel alpha subunit 7): (cancer enriched, 19.2 nTPM)
- SCN9A: (cancer enhanced, 44.7 nTPM)
- SEMA6B: (cancer enhanced, 51.5 nTPM)
- SERPINB12: (group enriched, 9.0 nTPM)
- SERPINF1: (cancer enhanced, 156.0 nTPM)
- SGCG (sarcoglycan gamma): (cancer enhanced, 6.7 nTPM)
- SGCZ: (cancer enhanced, 1.3 nTPM)
- SHISAL2B: (cancer enriched, 6.8 nTPM)
- SHOX: (cancer enriched, 6.2 nTPM)
- SKAP1: (cancer enhanced, 28.6 nTPM)
- SKIDA1: (cancer enhanced, 7.2 nTPM)
- SKOR1: (cancer enriched, 4.1 nTPM)
- SLC17A7: (cancer enhanced, 15.9 nTPM)
- SLC25A48: (cancer enhanced, 3.6 nTPM)
- SLC26A7: (cancer enriched, 21.4 nTPM)
- SLC27A6: (cancer enhanced, 5.1 nTPM)
- SLC35F4: (cancer enhanced, 3.9 nTPM)
- SLC38A11: (cancer enriched, 10.1 nTPM)
- SLC45A1: (cancer enriched, 9.6 nTPM)
- SLC6A16: (cancer enhanced, 19.1 nTPM)
- SLN: (cancer enriched, 202.2 nTPM)
- SMCO3: (cancer enriched, 1.4 nTPM)
- SMIM43: (cancer enhanced, 1.7 nTPM)
- SMIM48: (cancer enhanced, 47.1 nTPM)
- SMPX: (group enriched, 13.8 nTPM)
- SORBS2: (cancer enhanced, 84.2 nTPM)
- SOST (sclerostin): (cancer enhanced, 19.6 nTPM)
- SOX14: (cancer enhanced, 1.3 nTPM)
- SOX17: (group enriched, 33.2 nTPM)
- SOX8: (group enriched, 9.3 nTPM)
- SP9: (cancer enhanced, 2.6 nTPM)
- SPAAR: (cancer enhanced, 11.4 nTPM)
- SPAG17: (cancer enhanced, 1.3 nTPM)
- SPAG6: (cancer enhanced, 4.6 nTPM)
- SPARCL1: (cancer enriched, 118.1 nTPM)
- SPOCK3: (cancer enhanced, 26.3 nTPM)
- ST8SIA6: (group enriched, 2.7 nTPM)
- STXBP5L: (cancer enhanced, 6.1 nTPM)
- SUCNR1: (cancer enhanced, 14.1 nTPM)
- SUSD2: (cancer enhanced, 35.5 nTPM)
- SYNPO2: (group enriched, 17.0 nTPM)
- SYPL2: (cancer enhanced, 2.8 nTPM)
- SYT5: (cancer enhanced, 34.2 nTPM)
- TAC4: (cancer enriched, 6.5 nTPM)
- TAFA3: (group enriched, 14.0 nTPM)
- TAL2: (cancer enriched, 37.0 nTPM)
- TBR1: (cancer enhanced, 2.3 nTPM)
- TBX1: (cancer enhanced, 42.8 nTPM)
- TBX2: (group enriched, 81.4 nTPM)
- TCF21: (group enriched, 39.4 nTPM)
- TECRL: (cancer enriched, 52.0 nTPM)
- TEK (TEK receptor tyrosine kinase): (group enriched, 17.5 nTPM)
- TFEC: (group enriched, 6.6 nTPM)
- TGM3: (cancer enriched, 124.8 nTPM)
- THBS3: (cancer enhanced, 98.3 nTPM)
- THSD7B: (cancer enhanced, 2.7 nTPM)
- TLE2: (cancer enhanced, 57.6 nTPM)
- TLX1: (cancer enhanced, 5.2 nTPM)
- TMEM100: (cancer enhanced, 19.8 nTPM)
- TMEM132C (transmembrane protein 132C): (group enriched, 2.5 nTPM)
- TMEM178A: (group enriched, 18.8 nTPM)
- TMEM200C: (cancer enriched, 3.5 nTPM)
- TMEM236: (group enriched, 1.6 nTPM)
- TMEM26: (cancer enhanced, 2.0 nTPM)
- TMEM278: (cancer enhanced, 3.5 nTPM)
- TMEM88: (cancer enriched, 60.0 nTPM)
- TMPRSS15: (cancer enriched, 56.9 nTPM)
- TNFRSF19 (TNF receptor superfamily member 19): (cancer enhanced, 54.7 nTPM)
- TNFSF11: (cancer enhanced, 1.5 nTPM)
- TNNT2: (group enriched, 30.1 nTPM)
- TNNT3: (group enriched, 16.5 nTPM)
- TOGARAM2: (cancer enhanced, 2.0 nTPM)
- TRAJ19: (cancer enhanced, 1.0 nTPM)
- TRAJ35: (cancer enhanced, 4.4 nTPM)
- TRAJ38: (cancer enriched, 3.2 nTPM)
- TRAJ39: (cancer enriched, 5.0 nTPM)
- TRAJ44: (cancer enhanced, 3.1 nTPM)
- TRAJ49: (group enriched, 9.3 nTPM)
- TRAJ6 (T cell receptor alpha joining 6): (group enriched, 1.1 nTPM)
- TRAJ7: (cancer enhanced, 1.2 nTPM)
- TRAV13-2: (cancer enhanced, 1.0 nTPM)
- TRAV16: (cancer enhanced, 1.9 nTPM)
- TRAV17: (cancer enhanced, 1.5 nTPM)
- TRAV30 (T cell receptor alpha variable 30): (cancer enhanced, 8.4 nTPM)
- TRAV38-1: (cancer enhanced, 1.0 nTPM)
- TRAV38-2DV8: (group enriched, 8.2 nTPM)
- TRAV39: (group enriched, 8.9 nTPM)
- TRAV41: (cancer enhanced, 4.7 nTPM)
- TRAV8-2 (T cell receptor alpha variable 8-2): (group enriched, 1.5 nTPM)
- TRAV8-6: (cancer enriched, 14.6 nTPM)
- TRDN: (cancer enriched, 16.0 nTPM)
- TRDV2: (cancer enriched, 28.7 nTPM)
- TRIM55: (group enriched, 58.1 nTPM)
- TRPM3: (cancer enhanced, 10.6 nTPM)
- UNC13A: (cancer enhanced, 30.1 nTPM)
- UTS2B: (group enriched, 2.9 nTPM)
- VIPR2: (cancer enhanced, 3.6 nTPM)
- WFIKKN1 (WAP, follistatin/kazal, immunoglobulin, kunitz and netrin domain containing 1): (cancer enhanced, 2.3 nTPM)
- WIF1 (Wnt inhibitory factor 1): (group enriched, 16.6 nTPM)
- WNT2: (cancer enhanced, 2.7 nTPM)
- ZAP70: (group enriched, 13.3 nTPM)
- ZDHHC15 (zDHHC palmitoyltransferase 15): (cancer enhanced, 2.3 nTPM)
- ZIC1: (cancer enhanced, 28.8 nTPM)
- ZIM2: (cancer enhanced, 1.3 nTPM)
- ZNF154: (cancer enhanced, 4.3 nTPM)
- ZNF467: (cancer enhanced, 17.8 nTPM)
- ZNF521: (cancer enhanced, 27.7 nTPM)
- ZNF831: (cancer enhanced, 2.2 nTPM)
- ZPLD1: (cancer enriched, 39.2 nTPM)
- ZSCAN1: (cancer enhanced, 2.4 nTPM)
